Organism: Rattus norvegicus
Source: Gene Ontology annotations
Aspect: molecular function
Evidence codes: ISO sequence orthology

Genes annotated directly (1):
- Ep300 (EP300 lysine acetyltransferase): enables, ISO

GO term: histone H3K122 acetyltransferase activity
Catalysis of the reaction: acetyl-CoA + histone H3 L-lysine (position 122) = CoA + histone H3 N6-acetyl-L-lysine (position 122).
Identifier: GO:0140908
Synonyms: histone acetylase activity (H3-K122 specific); histone acetyltransferase activity (H3-K122 specific); histone H3-K122 acetyltransferase activity; histone lysine N-acetyltransferase activity (H3-K122 specific)
Parent terms: is a histone H3 acetyltransferase activity
